Organism: Homo sapiens
Source: Harmonizome dataset DGIdb Drug Targets 2026
Set type: drug
Association: protein-drug associations by data aggregation and curation
Measurement: association by data aggregation

Genes (9):
HNRNPC, HYOU1, HNMT, ADK, NQO2, F2, APOB, CYP3A5, CYP2D6

Gene set: DABIGATRAN
An aromatic amide obtained by formal condensation of the carboxy group of 2-{[(4-carbamimidoylphenyl)amino]methyl}-1-methyl-1H-benzimidazole-5-carboxylic acid with the secondary amoino group of N-pyridin-2-yl-beta-alanine. The active metabolite of the prodrug dabigatran etexilate, it acts as an anticoagulant which is used for the prevention of stroke and systemic embolism. (Chemical Entities of Biological Interest Ontology, CHEBI_70752)
Link: https://dgidb.org/results?searchType=drug&searchTerms=DABIGATRAN
